MP_ABNORMAL_VITAMIN_HOMEOSTASIS
Mus musculus, MSigDB 2026.2.Mm, Mammalian Phenotype Ontology

anomaly in the processes involved in the maintenance of an internal equilibrium of organic substances found in food and are not synthesized by the body and are necessary in trace amounts for normal metabolic function

Exact source: MP:0004019

Members (68):
Rarg, Fgf23, Lasp1, Hcfc1, Sik3, Aldh7a1, Pitpna, Pltp, Cyp24a1, Slc23a2, Slc25a32, Aldh1l2, Phex, Tcirg1, Mthfs, Kl, Abcb4, Dhfr, Trpv5, Slc52a3, Hip1, Slc19a3, Rho, Abca4, Cd320,
Lrat, Slc34a3, Gulo, Tgif1, Rbp1, Aldh1l1, Rdh1, Stra6, Cyp7a1, Rgn, Kcp, Cyp2r1, Gldc, Adh7, Mmut, Akr1a1, Rbp7, Abca1, Vdr, Qprt, Cldn16, Cblif, Slc34a1, Naxd, Cyp27a1,
Bco1, Dgat1, Rbp4, Snx10, Ubiad1, Slc44a4, Pdxp, Gc, Akr1b1, Folr1, Mthfd1, Ttr, Slc34a2, Dhrs3, Slc23a1, Galnt3, Rbp2, Ttpa
